Disease: Carcinoma of urinary bladder, superficial
Species: Homo sapiens
Database: DisGeNET, all sources
UMLS: C1336527
Class: Neoplastic Process

Score 0.1 to 0.3 (1):
- TP53 (tumor protein p53)

Score below 0.1, mostly text-mined (65):
IFNA1 IFNA13 BCL2 SYN3 CDKN2A FGFR3 HRAS IFNA2 VEGFA ACTN4 JAG1 ANGPT1 APAF1 APEX1 XIAP CCND1 CEACAM1 CASP9 CD44 CDH1 CDK2 CDKN1A CDKN1B CKS2 DAP
NQO1 ERCC2 ERCC5 EZH2 FGF2 GPX1 GSTM1 IL2 IL6 MGMT NFKB1 NOTCH1 PAX5 ABCB1 PTEN S100A4 S100A8 S100A9 S100A11 SAI1 CCL2 SLC11A1 TAGLN TERT TM7SF2
TNF NR1H2 UPK2 WNT7B XPC ZNF35 FOSL1 CIB1 HTATIP2 IL22 FOXP3 SLC12A9 BIRC7 DAB2IP H3P10
